lymph vessel
Danio rerio, ZFIN single-gene phenotypes, by affected structure or process

Any of the tubular multi-tissue structures through which lymph moves in the body. These vessels collect and drain fluids and macromolecules from interstitial spaces throughout the animal.

Identifier: ZFA:0005844
Parent terms: is a multi-tissue structure; part of lymph vasculature
Child terms with annotated genes: facial lymphatic vessel (5); lymph vessel endothelium (3); axial lymph vessel (61); lymphatic branchial arch 1 (1); lateral facial lymph vessel (5); otolithic lymph vessel (5); medial facial lymph vessel (5); heart lymph vessel (3)
Aspect: zebrafish anatomy

Genes whose perturbation gives this phenotype (10):
- prox1a (prospero homeobox 1a): (endothelial cell absent) prox1a<i278/i278>; la3Tg/+; nz101Tg/+ ZDB-PUB-191001-3
- foxc1a (forkhead box C1a): (endothelial cell absent) foxc1a<p162/p162>; la3Tg/+; nz101Tg/+ ZDB-PUB-191001-3
- nfatc1 (nuclear factor of activated T cells 1): (endothelial cell absent) nfatc1<um264/um264>; la3Tg/+; nz101Tg/+ ZDB-PUB-191001-3
- mbtps1 (membrane-bound transcription factor peptidase, site 1): (endothelial cell decreased amount) mbtps1<uq28bh/uq28bh>; nz101Tg; y7Tg ZDB-PUB-200826-3
- sec23a (Sec23 homolog A, coat complex II component): (endothelial cell decreased amount) sec23a<uq22bh/uq22bh>; nz101Tg; y7Tg ZDB-PUB-200826-3
- ptger3 (prostaglandin E receptor 3 (subtype EP3)): (decreased distribution) y1Tg + MO2-ptger3 ZDB-PUB-190523-3; (decreased distribution) y1Tg + MO1-ptger3 ZDB-PUB-190523-3; (decreased distribution) ptger3<kum1/kum1> ZDB-PUB-190523-3
- gata2a (GATA binding protein 2a): (morphology) gata2a<um307/um307> ZDB-PUB-191001-3; (morphology) gata2a<um27/um27> ZDB-PUB-191001-3
- mafba (MAF bZIP transcription factor Ba): (endothelial cell decreased amount) mafba<uq4bh/uq4bh>; nz101Tg; y7Tg ZDB-PUB-150809-5
- col2a1a (collagen, type II, alpha 1a): (endothelial cell decreased accumulation thoracic duct) col2a1a<uq36bh/uq36bh>; nz101Tg; y7Tg ZDB-PUB-200826-3; (endothelial cell decreased accumulation intersegmental lymph vessel) col2a1a<uq36bh/uq36bh>; nz101Tg; y7Tg ZDB-PUB-200826-3
- itga9 (integrin subunit alpha 9): (morphology) itga9<um267/um267> ZDB-PUB-191001-3

Further genes annotated to more specific terms (59):
- acaa2 (acetyl-CoA acyltransferase 2)
- apln (apelin)
- aplnra (apelin receptor a)
- arap3 (ArfGAP with RhoGAP domain, ankyrin repeat and PH domain 3)
- bach2a (BACH transcriptional regulator 2a)
- bmpr2a (bone morphogenetic protein receptor type 2a)
- bmpr2b (bone morphogenetic protein receptor type 2b)
- ccbe1 (collagen and calcium binding EGF domains 1)
- cpt1aa (carnitine palmitoyltransferase 1Aa (liver))
- cpt1ab (carnitine palmitoyltransferase 1Ab (liver))
- cxcl12a (C-X-C motif chemokine ligand 12a)
- cxcr4a (C-X-C motif chemokine receptor 4a)
- dcc (DCC netrin 1 receptor)
- dll4 (delta like canonical Notch ligand 4)
- dre-mir-182 (microRNA 182)
- dre-mir-221 (microRNA 221)
- elmo1 (engulfment and cell motility 1 (ced-12 homolog, C. elegans))
- etsrp (ETS1-related protein)
- f2r (coagulation factor II thrombin receptor)
- flt4 (fms related receptor tyrosine kinase 4)
- foxf1 (forkhead box F1)
- gipc1 (GIPC PDZ domain containing family, member 1)
- gnai2a (G protein subunit alpha i2a)
- grb2b (growth factor receptor bound protein 2b)
- hhex (hematopoietically expressed homeobox)
- hoxc9a (homeobox C9a)
- junba (JunB proto-oncogene, AP-1 transcription factor subunit a)
- junbb (JunB proto-oncogene, AP-1 transcription factor subunit b)
- kdr (kinase insert domain receptor (a type III receptor tyrosine kinase))
- lamc3 (laminin subunit gamma 3)
- lpar1 (lysophosphatidic acid receptor 1)
- lyve1a (lymphatic vessel endothelial hyaluronic receptor 1a)
- mcamb (melanoma cell adhesion molecule b)
- mir126a (microRNA 126a)
- mir30a (microRNA 30a)
- mmp13b (matrix metallopeptidase 13b)
- mmp2 (matrix metallopeptidase 2)
- notch1b (notch receptor 1b)
- notch2 (notch receptor 2)
- nr2f2 (nuclear receptor subfamily 2, group F, member 2)
- nrp2a (neuropilin 2a)
- ntn1a (netrin 1a)
- pkd1a (polycystic kidney disease 1a)
- pkd2 (polycystic kidney disease 2)
- plxnd1 (plexin D1)
- prkd1 (protein kinase D1)
- prox3 (prospero homeobox 3)
- psen1 (presenilin 1)
- rasgrp4 (RAS guanyl releasing protein 4)
- smad5 (SMAD family member 5)
- sox18 (SRY-box transcription factor 18)
- spred1 (sprouty related EVH1 domain containing 1)
- stab1 (stabilin 1)
- stab2 (stabilin 2)
- svep1 (sushi, von Willebrand factor type A, EGF and pentraxin domain containing 1)
- syk (spleen tyrosine kinase)
- vegfc (vascular endothelial growth factor c)
- vegfd (vascular endothelial growth factor D)
- zap70 (zeta chain of T cell receptor associated protein kinase 70)
